Organism: Candida albicans SC5314
Source: Gene Ontology annotations
Aspect: molecular function
Evidence codes: IBA biological aspect of ancestor; IEA electronic annotation

Genes annotated directly (1):
- LAB5: enables, IEA; IBA

GO term: lipoate synthase activity
Catalysis of the reaction: [[Fe-S] cluster scaffold protein carrying a second [4Fe-4S]2+ cluster] + N(6)-octanoyl-L-lysyl-[protein] + 2 oxidized [2Fe-2S]-[ferredoxin] + 2 S-adenosyl-L-methionine + 4 H+ = [[Fe-S] cluster scaffold protein] + N(6)-[(R)-dihydrolipoyl]-L-lysyl-[protein] + 4 Fe3+ + 2 hydrogen sulfide + 2 5'-deoxyadenosine + 2 L-methionine + 2 reduced [2Fe-2S]-[ferredoxin].
Identifier: GO:0016992
Synonyms: lipoic acid synthase
Parent terms: is a sulfurtransferase activity
